GO term: positive regulation of apoptotic process involved in mammary gland involution
Species: Homo sapiens
Database: Gene Ontology annotations
Description: Any process that activates or increases the frequency, rate or extent of cell death by apoptotic process of mammary epithelial cells during mammary gland involution.
Identifier: GO:0060058
Parent terms: is a positive regulation of apoptotic process involved in morphogenesis
Regulates: positively regulates apoptotic process involved in mammary gland involution
Aspect: biological process
Evidence codes: IDA direct assay

Genes annotated directly (1):
- PML (PML nuclear body scaffold): involved in, IDA PMID:11080164
